Phenotype: Delayed ability to roll over
Species: Homo sapiens
Database: Human Phenotype Ontology gene annotations
Description: Delayed achievement of the ability to roll front to back and back to front.
Identifier: HP:0032989
Parent terms: is a Delayed gross motor development

Genes with this phenotype in their diseases (24):
- ACTA1 (actin alpha 1, skeletal muscle): congenital myopathy 2c, severe infantile, autosomal dominant (OMIM:620278, 1/3)
- ADCY5 (adenylate cyclase 5): neurodevelopmental disorder with hyperkinetic movements and dyskinesia (OMIM:619651, 2/2)
- ATP6V0A1 (ATPase H+ transporting V0 subunit a1): developmental and epileptic encephalopathy 104 (OMIM:619970, 1/2)
- CELF2 (CUGBP Elav-like family member 2): developmental and epileptic encephalopathy 97 (OMIM:619561, 2/3)
- KLHL20 (kelch like family member 20): neurodevelopmental disorder with early-onset seizures, facial dysmorphism, and behavioral abnormalities (OMIM:621390, 1/1)
- LMNA (lamin A/C): congenital muscular dystrophy due to LMNA mutation (OMIM:613205, 2/2)
- MECP2 (methyl-CpG binding protein 2): intellectual developmental disorder, X-linked, syndromic, Lubs type (OMIM:300260, 1/1)
- MED16 (mediator complex subunit 16): Guillouet-Gordon syndrome (OMIM:621220, 1/1)
- MOCS3 (molybdenum cofactor synthesis 3): Molybdenum cofactor deficiency, type B2 (OMIM:621373, 1/1)
- MRPS25 (mitochondrial ribosomal protein S25): combined oxidative phosphorylation deficiency 50 (OMIM:619025, 1/1)
- NAV3 (neuron navigator 3): neurodevelopmental disorder with poor or absent speech, dysmorphic facies, and behavioral abnormalities (OMIM:621182, 1/1)
- NDUFA8 (NADH:ubiquinone oxidoreductase subunit A8): mitochondrial complex I deficiency, nuclear type 37 (OMIM:619272, 1/1)
- PGAP1 (post-GPI attachment to proteins inositol deacylase 1): intellectual disability, autosomal recessive 42 (OMIM:615802, 2/2)
- RNU2-2 (RNA, U2 small nuclear 2): developmental and epileptic encephalopathy 119 (OMIM:621304, 1/1)
- RNU5B-1 (RNA, U5B small nuclear 1): neurodevelopmental disorder with seizures and joint laxity (OMIM:621302, 3/3)
- SLC25A12 (solute carrier family 25 member 12): developmental and epileptic encephalopathy, 39 (OMIM:612949, 1/1)
- SLC31A1 (solute carrier family 31 member 1): neurodegeneration and seizures due to copper transport defect (OMIM:620306, 2/2)
- SON (SON DNA and RNA binding protein): ZTTK syndrome (OMIM:617140, 1/1)
- TAF8 (TATA-box binding protein associated factor 8): neurodevelopmental disorder with severe motor impairment, absent language, cerebral hypomyelination, and brain atrophy (OMIM:619972, 1/1)
- UBR5 (ubiquitin protein ligase E3 component n-recognin 5): neurodevelopmental disorder with speech delay and behavioral abnormalities (OMIM:621372, 3/3)
- VPS35L (VPS35 endosomal protein sorting factor like): Ritscher-Schinzel syndrome 3 (OMIM:619135, 1/1)
- VRK1 (VRK serine/threonine kinase 1): neuronopathy, distal hereditary motor, autosomal recessive 10 (OMIM:620542, 1/6)
- YIF1B (Yip1 interacting factor homolog B, membrane trafficking protein): Kaya-Barakat-Masson syndrome (OMIM:619125, 5/6)
- YWHAZ (tyrosine 3-monooxygenase/tryptophan 5-monooxygenase activation protein zeta): Popov-Chang syndrome (OMIM:618428, 1/1)
